Gene set: extracellular ligand-gated ion channel activity (GO:0005230)
Species: Danio rerio
Database: FishEnrichr library GO Molecular Function 2018
Set type: genes annotated to a Gene Ontology molecular function

Genes (58):
glra4b, LOC101882451, gabrz, chrng, gabrr2b, chrna1, gabrd, gabrr2a, glrbb, gabra5, gabrb3, gabrg1, si:ch211-39a7, chrna4b, gabrb2a, glrba, gabra6b, gabrb1, gabrp, chrnb4, chrnd, glra3, glra2, chrna10a, chrna5,
glra4a, LOC100330554, htr3b, chrnb1l, si:ch211-256e16, gabra4, chrnb2, gabra6a, tsen54, gabrb4, gabrr1, gabra3, gabra2a, chrna2a, chrnb5a, chrnb3a, chrna2b, glra1, chrna6, chrnb1, gabrr3a, gabra1, LOC562831, si:ch73-380n15, gabrg2,
chrna7a, htr3a, chrne, chrna9a, LOC798522, chrnb5b, chrnb3b, chrna3
